# Myeloid leukemia

Organism: Homo sapiens
Source: Human Phenotype Ontology gene annotations

A leukemia that originates from a myeloid cell, that is the blood forming cells of the bone marrow.

Genes with this phenotype in their diseases (11):
- ASXL1 (ASXL transcriptional regulator 1): Systemic mastocytosis with associated hematologic neoplasm (ORPHA:98849, very frequent)
- DNMT3A (DNA methyltransferase 3 alpha): Tatton-Brown-Rahman syndrome (ORPHA:404443, very rare)
- F13A1 (coagulation factor XIII A chain): Congenital factor XIII deficiency (ORPHA:331, very rare)
- F13B (coagulation factor XIII B chain): Congenital factor XIII deficiency (ORPHA:331, very rare)
- GATA2 (GATA binding protein 2): monocytopenia with susceptibility to infections (OMIM:614172)
- KIT (KIT proto-oncogene, receptor tyrosine kinase): Systemic mastocytosis with associated hematologic neoplasm (ORPHA:98849, very frequent)
- SETBP1 (SET binding protein 1): Schinzel-Giedion syndrome (ORPHA:798, very rare)
- SRSF2 (serine and arginine rich splicing factor 2): Systemic mastocytosis with associated hematologic neoplasm (ORPHA:98849, very frequent)
- TERC (telomerase RNA component): Pulmonary Fibrosis and/or Bone Marrow Failure Syndrome, Telomere-Related, 2 (OMIM:614743)
- TERT (telomerase reverse transcriptase): pulmonary fibrosis and/or bone marrow failure, Telomere-related, 1 (OMIM:614742)
- TET2 (tet methylcytosine dioxygenase 2): Systemic mastocytosis with associated hematologic neoplasm (ORPHA:98849, very frequent)

Further genes annotated to more specific terms (20):
MAP2K1, RRAS2, SOS2, RAF1, SAMD9L, PTPN11, IDH1, BRAF, SOS1, LZTR1, RASA2, MRAS, RIT1, SPRED2, RRAS, KRAS, NF1, ARHGAP26, NRAS, CBL

Identifier: HP:0012324
Synonyms: Myeloid leukaemia
Parent terms: is a Leukemia
Child terms with annotated genes: Acute myelomonocytic leukemia (2); Juvenile myelomonocytic leukemia (18); Chronic myelomonocytic leukemia (4)
